Set: tacr3
Organism: Homo sapiens
Source: Harmonizome dataset GeneRIF Biological Term Annotations
Set type: biological term
Association: gene-biological term associations from literature-supported statements describing functions of genes
Measurement: association by literature curation
tachykinin receptor 3. This gene belongs to a family of genes that function as receptors for tachykinins. Receptor affinities are specified by variations in the 5'-end of the sequence. The receptors belonging to this family are characterized by interactions with G proteins and 7 hydrophobic transmembrane regions. This gene encodes the receptor for the tachykinin neurokinin 3, also referred to as neurokinin B. [provided by RefSeq, Jul 2008] (NCBI Entrez Gene Database, 6870)

Genes (5):
TAC3, KISS1R, TACR1, GNRHR, TACR3
